Transcription factor: NFKB2 (nuclear factor kappa B subunit 2)
Species: Homo sapiens
Database: ChEA3 tissue library, fibroblast
Content: genes co-expressed with the factor in samples of this tissue

Co-expressed genes (300):
TNIP1, RELB, UPF1, PRKCSH, PPP6R1, SCAF1, MAPKAPK2, ICAM1, HNRNPUL2-BSCL2, HLA-E, P4HB, SBNO2, FBRS, TAP2, ANAPC2, ATXN2L, PPP1R12C, GRINA, SUPT6H, SEC16A, SDF4, ZNF865, EMILIN1, PRKACA, ARHGEF1,
MAP7D1, PIEZO1, TSC22D4, CLSTN1, TRAF1, MOGS, SCRIB, U2AF2, POLR2A, AGRN, RAI1, MGRN1, SLC39A7, CIC, SLC39A14, CEP170B, ECE1, PLEKHM2, CLPTM1, HLA-C, NUCB1, ARHGDIA, GNB2, VAV2, RPTOR,
MYO9B, LMF2, EIF4G1, TMEM259, PPP1R9B, FURIN, PPP1R18, CLUH, SYMPK, KLF16, FKBP10, RRBP1, SRC, RAVER1, SLC4A2, DAB2IP, CANT1, INTS1, MAN2B1, CLCN7, ATP2A2, ZFAND3, AP2A1, PRRC2A, NELFB,
ATG2A, ERF, SLC9A1, KDM2A, SLC38A10, BAG6, NFE2L1, SCYL1, PHRF1, PNPLA6, BCAR1, MINK1, TRAF3, REXO1, OGFR, COL6A2, DHX37, UBALD1, AP2A2, SYDE1, EHD1, TYK2, GRK2, RAB35, CNOT12,
ADCY6, INF2, STX5, AKT1, SEC61A1, NCOR2, ZMIZ2, GANAB, XAB2, PCNX3, CNTNAP1, SF1, ANKRD52, NLGN2, CD81, MLLT1, TRRAP, PFKFB3, DLG4, DAPK3, ZSWIM8, PRR12, SYVN1, RAB11FIP3, TAOK2,
FOXP4, ABL1, CNOT3, SF3A2, CDC42BPB, ATN1, RAB5C, CEBPB, BAHCC1, LY6E, ARHGEF11, CTC-281F24.5, MRC2, GSK3A, LAMP1, RAPGEF1, RIPOR1, CHMP4B, GPR107, PLXNB2, SND1, KMT2B, ADAM15, CRTC2, DLST,
ELK1, INPPL1, PTMS, SLC16A3, TRIM25, HLA-B, SIPA1, CHPF2, DGKZ, MGAT4B, MAFK, EXOC7, ZNF598, CTSZ, ATP13A1, PSMD3, CIZ1, MAP2K2, DNM2, SAFB, HELZ2, CCAR2, VPS37C, FZR1, TMEM184B,
SART1, TMED9, CSNK1G2, CAPN15, AKT1S1, TGFB1, PLXNA1, INTS15, CASKIN2, ADGRE5, TNRC18, TRIP10, PHC2, CLSTN3, USF2, PPARD, CLIP2, ARFGAP1, EHBP1L1, SUPT5H, USP20, NOMO2, CTNNA1, COL6A1, ZDHHC8,
TMEM132A, ZBTB7B, FAM20C, KIFC3, SLC12A7, ULK1, GIPC1, EPOP, REPIN1, TTYH3, MED25, TLN1, MTA1, NECTIN2, GNA11, ISY1-RAB43, GCN1, MYH9, CMTR1, ZNF777, MAST2, WIZ, SLC2A4RG, PTBP1, TRIM8,
NIBAN2, RELA, ZDHHC5, ZC3H7B, IGF2R, WDTC1, GTF2H4, GNAI2, PLOD3, LEMD2, NACC1, HLA-A, TFE3, KCTD11, GNB1, CSNK1D, ARHGEF25, CENPB, ATXN7L3, UBE2Z, AEBP1, CXCL11, FLII, SNRNP70, ATAD3A,
EML3, TRAF7, PIP5K1C, BCL9L, SPINDOC, MARK4, OGDH, TAP1, ZSWIM4, KDM6B, TMEM240, TEAD3, NFKB1, MBOAT7, ABCA2, PML, TLE5, SH3GLB2, CDC37, ABR, BAHD1, HLA-H, TNPO2, UBTF, SRRT,
EDC4, APP, HYOU1, MGAT1, POFUT2, SENP3, ZNF653, KIRREL1, MYO1C, BRPF3, GNA12, NPLOC4, ACADVL, ACIN1, HDGF, INO80E, SKI, YKT6, TBC1D9B, SF3A1, MAP2K1, RPS6KA4, STARD3, VARS1, HIRA
